Organism: Homo sapiens
Source: Enrichr library Orphanet Augmented 2021
Set type: genes associated with a disease
Resource: http://www.orphadata.org/

Genes (101):
UBR5 MDN1 OGT PRR14L DHX36 CHD2 NCBP3 CHD8 SFPQ UBXN7 SETD2 UBN2 SMG1 RBM33 HNRNPH1 RPRD2 GON4L TNRC6A PUM2 UBR4 MYSM1 PRRC2C PUM1 PCM1 SRRM2
WAC KMT2A KAT6A HUWE1 PRPF8 RBM39 ASH1L BOD1L1 PIKFYVE CHD6 USP7 ANKRD17 PCF11 SNRNP200 BCLAF1 ADNP EP300 RBM25 BTAF1 PAXBP1 USP34 SREK1 NKTR NIPBL PRP4K
SON SCAF4 TAF1 SRSF11 ANKHD1 MYCBP2 MCM3AP RBBP6 GPATCH8 SETD5 YTHDC1 BDP1 BPTF KANSL1 RANBP2 GIGYF2 CDK12 CDK13 TRIP12 ICE1 ZFC3H1 WNK1 PDS5A SPEN NR2C2
USP24 ZNF207 CEP350 ASXL2 YTHDC2 RBM26 RALGAPB POGZ SCAF11 PHIP FNBP4 ZC3H11A HELZ YLPM1 RFX7 ZNF318 SRRM1 U2SURP TPR CNOT1 SCAF8 KMT2E IREB2 MON2 KAT6B
EP400

Gene list: Brain malformations-musculoskeletal abnormalities-facial dysmorphism-intellectual disability syndrome ORPHA:500150
